PD 102807
Homo sapiens, Probes & Drugs

Targets (20):
- FFAR4 (free fatty acid receptor 4): cellular pActivity 5.88
- ADRA2B (adrenoceptor alpha 2B): biochemical pActivity 5.49
- HRH2 (histamine receptor H2): biochemical pActivity 5.55
- HTR3A (5-hydroxytryptamine receptor 3A): biochemical pActivity 5.78
- SLC6A2 (solute carrier family 6 member 2): biochemical pActivity 5.54
- ADRA2A (adrenoceptor alpha 2A): biochemical pActivity 6.12
- GPR35 (G protein-coupled receptor 35): cellular pActivity 5.39
- ADRA2C (adrenoceptor alpha 2C): biochemical pActivity 6.23
- MACHR-A: biochemical pActivity 5.92
- CHRM1 (cholinergic receptor muscarinic 1): cellular pActivity 5.64
- HTR1B (5-hydroxytryptamine receptor 1B): biochemical pActivity 5.67
- FPR3 (formyl peptide receptor 3): cellular pActivity 5.24
- SLC6A3 (solute carrier family 6 member 3): biochemical pActivity 6.17
- OPRK1 (opioid receptor kappa 1): biochemical pActivity 5.71
- CHRM3 (cholinergic receptor muscarinic 3): biochemical pActivity 6.76; cellular pActivity 6.14
- CHRM4 (cholinergic receptor muscarinic 4): antagonist; biochemical pActivity 7.5; cellular pActivity 7.71
- HTR2B (5-hydroxytryptamine receptor 2B): biochemical pActivity 6.3
- OPRM1 (opioid receptor mu 1): biochemical pActivity 5.95
- CHRM2 (cholinergic receptor muscarinic 2): cellular pActivity 5.96
- CHRM5 (cholinergic receptor muscarinic 5): cellular pActivity 5.47
